Organism: Homo sapiens
Source: ChEA3 tissue library, brain
Content: genes co-expressed with the factor in samples of this tissue

Co-expressed genes (300):
RP11-274B18.3 RPS26 UQCRQ TMA7 ANAPC11 RPL12P38 ATP5MG RPL38 EIF5AL1 RPL36AL CIMIP2A UBE2HP1 COX7C HINT1 SEC61B RPS21 AC006386.1 AC012005.1 RPS4XP22 RPL14 RP11-621K7.1 TIMM8B SNRPF POLR2L SERF2
NDUFS6 RPS29 CTD-2248H3.1 LSM4 RPL36 IFITM2 NDUFA6 RP11-290O12.1 LIPH TAF10 RPL24 FAM110A PSMA7 NDUFAF8 NME2 MTCO1P40 RP11-36C20.1 RPL35A PCSK7 ATP5F1E ATP5F1AP2 RPS17 IFITM3 RPS28 RPS23
TXNDC17 SNRPD1 RP11-452G18.2 MRPS21 DDTL RPL41 IDH2 ROMO1 RPL32 NACA4P CTB-63M22.1 RPS20 MICOS10 RNASEK-C17orf49 RP11-552E4.4 RP11-651H2.1 KRT18P53 GU182360.3 RP11-1437A8.2 IGLV3-30 IGHD2OR15-2A IGHD2OR15-2B AC005042.1 AC006499.9 AC008622.1
AC010518.2 AC011380.1 AC012363.1 AC016734.1 AC022210.1 AC026449.1 AC055866.1 AC063956.1 AC063956.2 AC069499.1 AC073130.2 AC098784.1 AC104581.1 AC105009.1 AL135842.1 AL138751.1 AL158839.1 AL162426.1 AL356135.1 AP001888.1 CH17-184J24.5 CR759815.1 CR847794.1 CT476828.15 CT476828.7
CT476828.8 GU182339.12 GU182339.6 GU182343.5 GU182347.12 GU182352.6 GU182354.3 GU182354.5 GU182358.3 IGHD1-1 IGHD1-14 IGHD1-20 IGHD1-26 IGHD1-7 IGHD1OR15-1A IGHD1OR15-1B IGHD2-15 IGHD2-2 IGHD2-21 IGHD2-8 IGHD3-16 IGHD3-22 IGHD3-3 IGHD3-9 IGHD4-11
IGHD4-17 IGHD4-23 IGHD4-4 IGHD4OR15-4A IGHD4OR15-4B IGHD5-12 IGHD5-18 IGHD5-24 IGHD5-5 IGHD5OR15-5A IGHD5OR15-5B IGHD6-13 IGHD6-19 IGHD6-25 IGHD6-6 IGHD7-27 IGHVIII-22-2 MICG NMTRS-TGA3-1 RP1-66C13.2 RP11-145M9.2 RP11-157B13.10 RP11-324E6.8 RP11-467N20.8 RP4-655C5.7
RP6-166C19.18 RP6-166C19.23 TEX28P1 TEX28P2 TRBD1 TRDD1 TRDD2 TRDD3 USP9YP24 VN1R105P WI2-1043J20.1 XXBAC-BCX105G6.11 ZNF736P12Y IGHJ1P GU182353.5 GU182355.5 ELOCP12 ELOCP6 RP11-586K12.7 RP11-395E19.5 AL049872.1 AC018902.1 TSPY16P RP5-1021I20.7 AC007322.5
RP11-564H18.1 IGKV2-36 CTD-3216D2.4 MTND1P1 RP11-453N3.7 REXO1L9P TSPY21P TRBJ2-1 CH17-184J24.3 CH17-184J24.4 CH17-220P3.1 CH17-220P3.2 CH17-220P3.3 RP11-434J24.3 ELOCP35 TSPY18P TSPY19P IGLJ4 RP11-468N14.3 RP11-163I18.2 ZYXP1 RP6-166C19.17 RP6-166C19.20 RP11-147B8.3 HSFY7P
HSFY8P IGHV3-65 IGHVIII-26-1 AC009121.1 AC078974.2 IGHV1-14 RP11-790L1.3 IGHVII-67-1 IGKV2-4 RP11-56L13.6 RP11-373F14.1 RP11-736K12.1 LL22NC03-102D1.16 IGHVIII-67-3 AC010518.3 LCE3B MTND2P3 KRTAP9-10P RP11-429G17.2 RP11-443C10.3 IGHVII-65-1 RP11-390C19.1 IGHJ2P RP11-726G23.6 CDY2B
RP11-417P24.1 MTND3P20 RP11-378N18.1 RP11-467N20.11 CT47A6 RP11-726G23.3 RP11-27G13.5 CTD-2526L21.2 IGKV2D-36 ZNF736P4Y RFPL4AP7 IGHV1OR16-2 RP11-373F14.2 RP11-303G3.10 IGKV3D-31 RPL7AP13 RP1-249C1.1 IGLV3-17 AC010655.1 RP11-413N13.1 PLCE1P1 RP11-366N18.5 IGHV1-68 ELOCP13 HSFY6P
RP11-539E17.3 CTHRC1P1 RP1-43O17.2 IGHJ3P PRR20FP RP5-1193P9.2 RP1-300I2.3 RP11-75A5.1 RP3-433G13.1 GU182338.2 RP13-77O11.12 RPL37P21 DUX4L1 DUX4L2 DUX4L3 DUX4L5 DUX4L6 AC007967.2 RAB9AP1 RAB9AP3 SPRR2C RP11-313I2.8 RP11-408E5.8 RP3-380C13.2 DASS-397D15.5
RP11-485B17.3 RP4-655L22.5 RP1-81D8.6 RCC2P2 RP5-1004I9.2 RP11-380N8.6 CH17-60O17.6 RP11-448N11.3 RP11-432M8.4 CYCSP53 IGHV3-54 GS1-388B5.8 IGKV2-18 MTND3P24 RP11-32B5.4 AF196972.10 GU182357.5 AC003958.6 KRTAP9-11P IGKV1OR2-11 IGKV1OR2-9 IGHV1-12 TSPY25P AC006335.10 RP11-483E23.5

Transcription factor: ZNF3 (zinc finger protein 3)
